VCF1 (Homo sapiens): relations recorded in MSigDB transcription factor motif sets

VCF1 has its expression controlled by ELK1; PAX4; SF1.